GOBP_REGULATION_OF_DENDRITE_EXTENSION
Homo sapiens, MSigDB 2026.2.Hs, GO biological process

regulation of dendrite extension

Exact source: GO:1903859

Members (24):
BCL11A CACNG7 CPNE5 CPNE6 CPNE8 CPNE9 ITSN2 MUL1 NEDD4L OSTN PLAA PRKN RASAL1 RIMS1 RIMS2 RNF157 SLC23A2 SMURF1 SYT1 SYT17 SYT2 SYT3 SYT4 UNC13A
